Atypical hypotonia-cystinuria syndrome ORPHA:238523
Homo sapiens, Enrichr library Orphanet Augmented 2021

Set type: genes associated with a disease
Resource: http://www.orphadata.org/

Genes (103):
AFG1L, AHI1, ANKRD26, ANKRD36, ASB3, ATE1, BCKDHB, BDP1, BRWD1, CACNB2, CAMKMT, CBR4, CCDC171, CEP57L1, CLASP2, COX11, DBT, DCUN1D4, DNAJC24, DPH6, DTWD1, ERCC6L2, EYS, FBXO22, GCFC2,
GPALPP1, GPR22, GTPBP10, HACE1, HIBCH, ICE2, KCNIP4, KCNJ13, KIAA0586, KRIT1, L2HGDH, LCLAT1, LCORL, LIN7C, LMBRD2, MATR3, METTL15, MIGA1, MKLN1, MRPL42, MRPS30, NAPEPLD, NDUFS1, NEK1, NUBPL,
ORC4, PALS2, PDS5B, PEX1, PIAS2, PMS1, PPIP5K2, PREPL, PTCD2, PTCD3, PTPN4, PUS7L, RAB3IP, RALGAPA1, RBM41, RO60, RPAP2, RUFY2, SBNO1, SCAI, SHPRH, SLC3A1, SMIM8, SNAPC3, STAU2,
STXBP4, SUGT1, TBC1D32, TBCK, TMEM106B, TMEM161B, TRMT11, TRNT1, TSEN2, TTC21B, TUBE1, TYW5, UBE3D, USP33, USP45, VPS13A, VPS50, ZC3H14, ZNF451, ZNF483, ZNF566, ZNF573, ZNF638, ZNF644, ZNF780B,
ZNF782, ZRANB3, ZZZ3
